Disease: hypogonadotropic hypogonadism 19 with or without anosmia
Species: Drosophila melanogaster
Database: Alliance of Genome Resources disease annotations
Description: A hypogonadotropic hypogonadism that has material basis in heterozygous mutation in the DUSP6 gene on chromosome 12q22, sometimes in association with mutations in other genes.
Identifier: DOID:0090090
Synonyms: DUSP6-related condition; HH19
Parent terms: is a autosomal dominant disease; is a hypogonadotropic hypogonadism; is a Olfaction Disorders
Evidence codes: IEA electronic annotation

Associated genes (1):
- Mkp3 (Mitogen-activated protein kinase phosphatase 3): implicated via orthology, IEA based on DUSP6 (Hsa)
